microRNA set: GO0060083 smooth muscle contraction involved in micturition
Species: Mus musculus
Database: miEAA, miRWalk GO mature

microRNAs (1):
- mmu-miR-541-5p
